TG(20:3n6/24:1(15Z)/22:5(4Z,7Z,10Z,13Z,16Z))
Homo sapiens, Harmonizome dataset HMDB Metabolites of Enzymes

Link: http://www.hmdb.ca/metabolites/HMDB53825
Set type: metabolite
Association: protein-metabolite associations by manual literature curation
Measurement: association by literature curation

Genes (34):
- APOA1 (apolipoprotein A1)
- APOA4 (apolipoprotein A4)
- APOA5 (apolipoprotein A5)
- APOB (apolipoprotein B)
- APOC3 (apolipoprotein C3)
- APOE (apolipoprotein E)
- CD36 (CD36 molecule (CD36 blood group))
- CEL (carboxyl ester lipase)
- CES1 (carboxylesterase 1)
- CETP (cholesteryl ester transfer protein)
- CPT1A (carnitine palmitoyltransferase 1A)
- CPT1B (carnitine palmitoyltransferase 1B)
- CPT2 (carnitine palmitoyltransferase 2)
- DGAT1 (diacylglycerol O-acyltransferase 1)
- DGAT2 (diacylglycerol O-acyltransferase 2)
- LIPA (lipase A, lysosomal acid type)
- LIPC (lipase C, hepatic type)
- LIPE (lipase E, hormone sensitive type)
- LIPF (lipase F, gastric type)
- LIPG (lipase G, endothelial type)
- LPL (lipoprotein lipase)
- MGLL (monoglyceride lipase)
- MOGAT1 (monoacylglycerol O-acyltransferase 1)
- MOGAT2 (monoacylglycerol O-acyltransferase 2)
- MOGAT3 (monoacylglycerol O-acyltransferase 3)
- MTTP (microsomal triglyceride transfer protein)
- P4HB (prolyl 4-hydroxylase subunit beta)
- PLB1 (phospholipase B1)
- PNLIP (pancreatic lipase)
- PNLIPRP1 (pancreatic lipase related protein 1)
- PNLIPRP2 (pancreatic lipase related protein 2 (gene/pseudogene))
- PNPLA3 (patatin like domain 3, 1-acylglycerol-3-phosphate O-acyltransferase)
- PNPLA4 (patatin like domain 4, phospholipase and triacylglycerol lipase)
- SLC27A1 (solute carrier family 27 member 1)
